female somatic sex determination
Bos taurus, Gene Ontology annotations

The determination of sex and sexual phenotypes in a female organism's soma.

Identifier: GO:0019101
Parent terms: is a somatic sex determination; is a female sex determination
Aspect: biological process
Evidence codes: ISS sequence or structural similarity

Genes annotated directly (1):
- FOXL2 (forkhead box L2): involved in, ISS
